# hsa-miR-4419b

Organism: Homo sapiens
Source: Harmonizome dataset TargetScan Predicted Conserved microRNA Targets
Set type: microRNA
Association: target gene-microRNA associations predicted using conserved miRNA seed sequences
Measurement: association by computational motif search

Genes (261):
SPOCK2, ZC3H4, NDUFAF5, ZFTA, MTSS1, OLFML1, UST, ALB, TMCC3, VTA1, ZBTB10, IKBKE, FOXK2, TCAF1, SLC39A9, MED14, MEGF11, MXRA7, CLVS1, XK, ARF4, SZRD1, MMP24, GTF3C2, TBC1D5,
CRB1, OTUD4, EPB41L5, AGPAT1, SGSM1, GABRB2, MAPK10, CD163, SRRM4, RAB27A, CDC23, DYNLL1, SYN3, RNGTT, PIK3AP1, DCAF7, PABPC5, AHNAK, PTEN, SELENOT, ZCCHC8, ARMCX5-GPRASP2, ZNF275, AP3M2, LMLN,
USF3, REEP3, GPRASP2, RABL3, FOXL1, PPARGC1A, ZZEF1, MGST3, AMD1, ARHGAP5, ANO4, RGS2, OPCML, ARHGAP36, PARP16, CMTM6, SLC24A2, HSPB7, CREBL2, UNC5D, ENPP6, GAB2, THRB, NELFE, ARHGAP44,
RBMS3, GSS, SAP130, GNB4, MTMR6, KIAA0408, KHNYN, SMCHD1, UBAP2L, RC3H1, RASSF5, SMG1, VCAN, SOX5, NFIB, AMPD3, JPT2, LRRC7, RAPGEF5, IER5L, DOCK5, EFHD1, ALKBH1, STX5, HMBOX1,
CEP68, PTPN1, SCNN1A, RAB34, SMAP2, CORO2B, GOSR2, TNKS, LRP5L, NKAIN1, LDLRAP1, QTMAN, EEF2K, C5orf63, RUSC2, RORA, GGA2, RBM25, ST14, TBL1X, ATAD2B, RNF41, RGL1, DPF2, GSE1,
ARL4C, PHC2, CELF6, XPO5, PRPF3, MAPKAPK3, CHD3, SLC48A1, ANK1, KPNA3, EFCC1, KPNA1, IL13, CCDC97, FRMD5, PSD3, SLC39A10, PLPPR2, NEMP1, C11orf68, ZC3H7B, HDAC5, ZNF831, GJA4, AKIP1,
KLC2, MEF2D, EDEM3, SMIM43, STK4, TSC22D3, MTMR3, GRAPL, CEP85, PAFAH2, PCBP2, LRRTM3, ITGA5, SH3KBP1, TPM3, RAB11FIP5, WHRN, DLG3, STXBP5L, ABHD2, MTCL2, HS2ST1, RAB9B, PHLPP2, PSMD8,
ATP11A, RETREG3, NFIX, PTGES, LRRC15, SHROOM4, STX17, KIAA1549, THEMIS2, SHISA9, MCMBP, EEFSEC, UBR5, TNFRSF1B, PTAR1, SHE, CPLX3, SFMBT2, RBSN, MBNL3, TCF7, FOXP2, IFNLR1, EIF4B, FKBP4,
ZCCHC14, HIF1AN, FAM53C, AP2B1, MN1, PPP3CA, KCNJ11, CSRNP3, WNT3A, ARFGEF3, CYB5R3, ABI2, IL2RB, PLEKHA6, SOX11, SMDT1, BTRC, LOC253044, PPP1R9A, KCMF1, ACVRL1, PPARGC1B, APBA1, PRCD, RUNX1,
PDPR, ADGRL1, KIAA0319, NXPH3, HIC2, PRKCA, ZNF81, CREB5, PPP1R9B, ZFP14, SP1, HAPSTR1, ONECUT2, KIAA1549L, PAG1, CBX5, FOSB, DIPK2B, STRN, METTL8, VSIR, TRAM2, MED29, NALF2, DNAJB2,
TET2, HS6ST3, COMMD2, CLCN5, KLHDC10, MAP3K3, GTPBP1, RAB22A, SESTD1, INKA2, MGAT4A

Link: http://www.targetscan.org/cgi-bin/targetscan/vert_70/targetscan.cgi?mirg=hsa-miR-4419b
